Transcription factor: FOXA3 (forkhead box A3)
Species: Homo sapiens
Database: ChEA3 tissue library, cervix
Content: genes co-expressed with the factor in samples of this tissue

Co-expressed genes (300):
SMOC2, SH3BP1, HOXA1, CXorf49, CXorf49B, ANO1, FOXD1, RP11-307F22.2, GJB5, TMEM265, CLCA3P, VWA2, ZNF625, ABTB3, GJB6, RP13-644M16.5, KRT6A, MAL2, KRT76, CARD11, TFCP2L1, MESTP1, CDH1, RNASE7, RP11-618P13.1,
C2CD4C, UBE2CP4, ZNF256, CSNK2A1, FABP5P7, HOXA4, CCND2, THSD1, FHOD3, CTD-2583A14.9, KRT72, BMS1P10, ZDHHC4P1, CTNNBIP1, IVL, GNPNAT1, HMGN2P36, ENTPD3, ZNF415, RP3-401D24.1, RP11-402P6.13, ZNF878, NGFR, SOCS2, UBE2D2,
COCH, HES5, HOXB4, FAM110A, PCDHA12, SERPINA5, RP11-402P6.12, ZNF699, RP11-746M1.8, ZNF718, MAX, ZNF410, ZNF525, PRSS8, ERVMER34-1, RPL7L1P1, IGKV6-21, TUBBP5, USH1G, CALM1, RP13-36G14.3, IRF6, ECSCR, FOXA2, HTR1F,
OVOL1, SH3BGRL2, CSNK1A1, LINC00431, BNIP3P4, PRSS3, RAMP2, BARX2, GPR15LG, RP11-295P22.2, DGKA, HAS2, ELK3, MED27, FGF11, ARL2BP, BMS1P13, ARL2BPP2, PLPPR5, AC027612.6, AC073464.7, CD177P1, IGKV1-17, RIPK4, KIAA1191,
RP11-1070B7.2, CDSN, MALL, PAX8, ASIC2, TRIM53AP, EPB41L5, PSMF1, IGKV1OR-2, ABC13-47656900H15.1, RAB27B, EMP1, AC007389.1, RNF2, RAET1L, ZNF702P, CYP4F11, AGGF1P3, SCEL, KRT6B, RAPGEF3, CERS6, OR8B6P, SORCS3, SMURF1,
MGAT2, RP11-32B5.2, CYCSP39, HNRNPA1P57, ETS1, AC005822.1, MOCS1, REM1, ANKRD40, GJB2, MAOA, ANKRD6, WNT9A, PXN, GJB4, FAM27E2, SLC10A2, RCAN3, C3orf38, PRR18, PTPRZ1, RPL23AP69, GAS6, HDAC9, RP11-794P6.2,
CBLC, ALDH1A3, GS1-44D20.1, RP11-423H2.1, CLEC14A, FOXI2, PEAR1, LAMB3, MICAL2, TRAJ53, BLCAP, GABRA5, RP1-20N18.10, RP11-218E15.1, TMEM256-PLSCR3, CCND1, TMEM125, MAP9, OR7E106P, IL1RAPL2, ISM2, CTD-2007N20.1, TGFA, KDF1, CA10,
LRRC8C, DGKK, RP11-255H23.2, ERICH2, PSPC1P2, PTPN1, C1orf116, CYP2G2P, OR7E66P, LAMA3, PGAP4, AC011295.1, EHHADH, IL36G, NLRP3P1, ZNF649, S100A14, PAQR9, RPL31P33, KHSRPP1, ZDHHC20, BMAL2, CREB1, LRRC8B, CTAGE9,
RAB18, ADGRF4, OR2W3, SGMS2, RP11-1396O13.1, HMGN2P30, OR5H8, ARK2N, MNAT1, AFM, FAM74A3, AC104389.32, ZFP36L1, OSTF1P1, CT62, COX7BP2, SYNJ2BP-COX16, HOXA3, RPL7P36, IGLV3-12, ZBED2, RBM11, ADAM6, SRC, GOLGA2P2Y,
RHOXF1P2, P2RY1, EIF6, SERPINB2, IGKV1-12, STX6, RNF19B, HOXB2, TP63, FAM25C, ZNF518B, CYP24A1, SPINT1, ANKRD20A10P, GHRHR, RP11-146E13.5, HSD17B3, KCTD11, BEX1, HOMER2, RP11-420O16.2, TUBB8B, DASS-23B5.2, RP11-569D9.5, NFU1P1,
GPN1, RP5-877J2.1, VEGFC, INPP5A, LCE3E, GJB3, RP11-98F19.1, GSTP1, RP11-83M16.3, AJAP1, HMGN2P20, TTC6, IFNL4, MDFI, RP11-141P6.1, RAB1B, CNTNAP3P2, SEMA7A, RP11-611L7.2, RP11-96L14.8, GRPR, ATP6V0E2, MAJIN, NKX2-4, NKX2-2,
KCNQ5, FSIP1, PPARD, CTB-161M19.2, RGS20, PCGF3, RAPGEF5, POU4F1, CSNK2A3, CTC-454I21.3, SMURF2, AFAP1L2, BCL2L1, PLXNA2, SDC4, RP11-656G20.1, ACTG1P11, ACTG1P2, ZNF883, MOXD2P, TPT1P6, MRPL30P1, PNLIPRP3, RBM17P4, OR8B1P
